PREB (prolactin regulatory element binding)
Homo sapiens, TransmiR v3, ChIP-seq

Level 1: binding at a predicted promoter (3):
- hsa-mir-7-3
- hsa-mir-4793
- hsa-mir-12136

Level 2: binding at a promoter supported by high-throughput data (1):
hsa-mir-4485
